Organism: Homo sapiens
Source: Harmonizome dataset GO Biological Process Annotations 2015
Set type: biological process

Genes (50):
ACVR1, ACVR2A, ACVR2B, ALDH1A2, ALG5, ARL6, AXIN1, BBS7, BMP4, CCDC39, CCDC40, CFC1, CITED2, DAAM2, DAND5, DISP1, DLL1, DNAAF1, DNAAF19, DNAAF4, DPCD, DYNC2H1, DYNC2LI1, FGF10, FOXF1,
GALNT11, IFT88, KIF3B, LEFTY1, MEGF8, MKKS, NKX3-2, NME7, NOTCH1, NOTCH2, NOTO, NPHP3, PCSK6, PITX2, PKD2, RIPPLY2, RPGRIP1L, RTTN, SHH, SMO, STIL, TBX1, TBXT, TGIF1, ZIC3

Gene list: specification of symmetry
The establishment of an organism's body plan or part of an organism such that a similar arrangement in form and relationship of parts around a common axis, or around each side of a plane is created. (Gene Ontology, GO_0009799)
Link: http://amigo.geneontology.org/amigo/term/GO:0009799
